# MP_DECREASED_LUNG_WEIGHT

Organism: Mus musculus
Source: MSigDB 2026.2.Mm, Mammalian Phenotype Ontology

reduced average weight of the lung

Members (23):
Tlr2, Stk40, Gli2, Fgf9, Atr, Zfp521, Ccn2, Esr1, Bmal1, Hpcal4, Mapk6, Nkx2-1, Adra2b, Fen1, Kcnq1ot1, Gli3, Dhcr7, Dlg1, Thoc2, Snx5, Lox, Dedd, Por

Exact source: MP:0005631
